Gene set: GATA2 22383799 ChIP-Seq G1ME Mouse
Species: Mus musculus
Database: Enrichr library ChEA 2022
Study: PMID:22383799
Set type: target genes near binding peaks of a transcription factor in ChIP experiments
Resource: https://maayanlab.cloud/chea3/

Genes (1522):
Aars2, Aatf, Abca4, Abcf3, Abhd3, Acacb, Acadsb, Acap1, Acbd6, Acox1, Acox3, Acsf2, Acss1, Actr6, Acvr2a, Acvr2b, Adamts14, Adamts6, Adamtsl2, Adamtsl5, Adk, Adm2, Adora3, Adra2a, Aff3,
Agap1, Agbl5, Agfg2, Ahctf1, Ahsg, Aicda, Aif1, Aif1l, Akap10, Akap11, Akap8l, Akirin1, Aknad1, Alas2, Alox12, Alox5, Alox5ap, Als2, Amdhd2, Amfr, Angpt1, Ankrd10, Ankrd11, Ankrd12, Ankrd16,
Ankrd23, Ankrd27, Ankrd39, Ankrd44, Ankrd48, Ankrd61, Ankrd9, Ano6, Ano7, Anp32b, Aox1, Ap1b1, Ap1m2, Ap1s3, Ap2a2, Ap2m1, Ap3b1, Apba3, Apc2, Aph1a, Apobec4, Apoc1, Appl2, Aprt, Aptx,
Aqp8, Aqp9, Arap1, Arap3, Arf4, Arfgap1, Arfip1, Por, Arhgap17, Arhgap25, Arhgdib, Arid1b, Arid3b, Arid4a, Arl1, Arl4a, Armc6, Armc9, Arnt, Arpc2, Arpc3, Arpc5, Arrb1, Arrb2, Arrdc1,
Arsa, Asah2, Asb1, Asb10, Asb18, Asb3, Asxl1, Atad5, Atg10, Atg16l2, Atg5, Atic, Atm, Atox1, Atp13a2, Atp2c1, Atp6v0d1, Atp6v1h, Atp8a1, Atp8b2, Atp9b, Atxn7, Auh, Aurkaip1, Axin1,
B3gnt3, B4galt3, B4galt5, B4galt6, Bahcc1, Bard1, Bcat2, Bcl6, Bclaf1, Bdh1, Bend4, Bid, Blzf1, Bmf, Bms1, Bod1, Brd3, Brip1, Brms1l, Bsg, Bspry, Btaf1, Btbd1, Btg1, Btg2,
Bzw2, C1qtnf2, C5ar1, C8g, Cab39, Cabin1, Cabp7, Calm2, Calml4, Camk1d, Camta1, Cand1, Capn10, Capns1, Card6, Casp12, Cbl, Cblb, Cbr4, Ccar1, Ccdc121, Ccdc125, Ccdc126, Ccdc150, Ccdc28b,
Ccdc62, Ccdc74a, Ccnd3, Ccnt1, Ccnyl1, Ccr2, Cct2, Cd164, Cd180, Cd19, Cd300c, Cd34, Cd48, Cd52, Cd53, Cd82, Cdc42ep2, Cdh10, Cdk12, Cdk14, Cdk17, Cdk18, Cdk4, Cdk9, Cdkn2aip,
Cdkn2d, Cdr2, Cdx1, Cebpe, Celf3, Cenpe, Cenpo, Cep55, Cep57, Cep63, Cep68, Cep97, Cetn3, Cfl1, Cflar, Chchd2, Chchd5, Chd3, Chmp1b, Chrm4, Chst11, Cideb, Cimip2a, Cisd3, Cited4,
Clasp1, Clca1, CLCA4, Cldn14, Clec4d, Clec4e, Clint1, Clk1, Clk3, Clrn1, Clrn3, Cltc, Cmtm6, Cmya5, Cndp2, Cnot3, Cnot6l, Cnot8, Cnpy2, Cog1, Col14a1, Col17a1, Colec11, Commd1, Cops8,
Copz1, Coq10a, Coq2, Cox16, Cox7a2, Cpa3, Cpeb4, Cpm, Cpne5, Cpsf6, Cr1l, Crebbp, Creg1, Creg2, Crlf3, Cry2, Cryba1, Cryba4, Cs, Csf1r, Csf3r, Csgalnact2, Csrp1, Csrp2, Cst11,
Cst7, Gip, Ctnna1, Ctnnal1, Ctse, Cul3, Cuta, Cwc22, Cxcl2, Cxcl5, Cxcr2, Cyb561, Cyb5b, Cyfip2, Cyth1, Daam1, Dact2, Dars2, Dcaf11, Dcaf8, Dcakd, Dctn2, Dcun1d3, Ddb1, Ddi2,
Ddit4, Ddt, Ddx17, Ddx23, Ddx41, Ddx46, Dedd, Degs1, Dek, Dennd1a, Dennd1b, Dennd2c, Dennd2d, Derl1, Derl3, Dgat2, Dgcr6, Dgkz, Dhrs3, Dhrs7b, Hrh2, Dhx9, Dimt1, Dip2b, Dis3l2,
Dkk1, Dlgap5, Dlx1, Dnaja1, Dnajb13, Dnajb7, Dnajc22, Dnpep, Dntt, Dock8, Dohh, Dok2, Donson, Dpf2, Dscam, Dsel, Dstn, Dtwd1, Dtx3, Dus1l, Dus3l, Dusp2, Dusp6, Dusp7, Dvl2,
Dyrk1a, Dyrk3, Dzip1l, Rho, Eaf1, Eapp, Ebag9, Ebf4, Ecm2, Edem1, Edem3, Edf1, Eea1, Efcab3, Efhd2, Ehbp1l1, Ehhadh, Eid1, Eif1, Eif2ak1, Eif2ak3, Eif3d, Eif3j1, Eif4a2, Eif4a3,
Eif4e, Eif4e2, Eif4enif1, Eif4h, Eif5b, Elk4, Elmo1, Elovl3, Emid1, Emilin1, En2, Enc1, Enpp4, Epcam, Epha1, Erap1, Esam, Esr1, Esyt1, Esyt3, Etnk1, Etv2, Etv3, Exog, Extl2,
Eya2, F11r, F2r, Faah, Fabp6, Fadd, Fads2, Faf2, Fahd1, Fam110c, Fam117b, Fam124b, Fam168a, Fam169a, Fam193b, Fam20b, Fam3c, Fam72a, Farsb, Fasn, Fat1, Fbln5, Fbxl8, Fbxo11, Fbxo33,
Fbxo5, Fbxo9, Fbxw10, Fech, Fermt3, Ffar1, Fgd3, Fignl1, Fkbp3, Fmnl3, Fn3k, Fnbp1, Fndc5, Fndc7, Fnip2, Fntb, Foxa1, Foxc1, Frat1, Frat2, Frem2, Frrs1, Fstl3, Fuca2, G6pc3,
Gab2, Gabarap, Gabpb1, Galk1, Galnt6, Gamt, Gan, Gata1, Gata3, Gbp4, Gclc, Gcnt2, Gemin4, Gfpt1, Gga2, Ggnbp2, Ggta1, Gigyf2, Gja3, Glcci1, Glg1, Glipr1, Glis2, Glrx2, Gls, Gls2,
Gmds, Gmfb, Gmfg, Gna13, Gna15, Gnaq, Gnaz, Gnb1l, Gnpat, Gnptab, Golm1, Gorasp2, Got1, Gp9, Gpa33, Gpr137, Gpr155, Gpr171, Gpr180, Gpr65, Gprc6a, Gpx4, Gramd1a, Grap2, Grip2,
Grk6, Gsdma, Gsk3b, Gstt2, Gtf2a1, Gtf2a2, Gtf2e2, Gtf2h4, Gtf2h5, Gtf3a, Gtf3c1, Gtpbp2, Gtsf1l, Gulp1, Hace1, Hacl2, Hao1, Haus3, Haus4, Havcr2, Hcfc2, Hcn2, Hdac7, Hdhd3, Hdlbp,
Hectd1, Heg1, Hemgn, Hepacam, Herc1, Hexa, Hexb, Hexim2, Hhip, Hic2, Hipk2, Hivep1, Hkdc1, Hlx, Hmbs, Hmgxb3, Hmgxb4, Hmox1, Hnrnpa0, Hoxb4, Hoxc13, Hpd, Hpgds, Hpn, Hpx,
Hsd17b6, Hsf2, Hspa1b, Htr2b, Htr5a, Dap, Icam2, Icam4, Icmt, Ido2, Ier5, Ifi27, Ifit2, Ifitm2, Ifnar2, Ifnb1, Ifne, Igf1r, Igfbp6, Ikbke, Ikzf2, Il11, Il13, Il15, Il17d,
Il19, Il1r2, Il1rl1, Il27, Il2rb, Il4, Il5, Il7r, Il9r, Impact, Ing1, Ing2, Inpp1, Inpp5k, Ints1, Ints2, Ipcef1, Ipo4, Irak3, Irf2bp2, Irf6, Irx5, Islr, Isoc1, Itga2,
Itga2b, Itga5, Itgav, Itgb3, Itih5, Itk, Itln1, Bri3, Itpk1, Itpka, Itpr3, Itprip, Ivl, Ivns1abp, Iyd, Jmy, Jup, Kat2b, Kat5, Kbtbd2, Kbtbd7, Kcne3, Kcng3, Elk3, Kcnj1,
Kcnj11, Kcnj12, Kcnmb1, Kcp, Kdm5c, Kdsr, Khdrbs1, Khnyn, Khsrp, Kif13a, Kif26b, Kif5b, Kifap3, Klc1, Klf10, Klhdc2, Klhdc7b, Klhl5, Klhl9, Klrc1, Kmo, Krabd3, Krcc1, Kremen2, Kri1,
Krt18, Krtap5-1, Lactb2, Lalba, Laptm4a, Larp1, Lax1, Lbh, Lck, Lcmt1, Lct, Dld, Ldlr, Ldlrap1, Leng1, Letm1, Lgals1, Lgr5, Lin28b, Lipg, Litaf, Lmbrd1, Lnpep, Lpar6, Lpcat1,
Lpgat1, Lpin2, Lrp10, Lrrc10, Lrrc66, Lrrfip2, Lrrn3, Lst1, Ltc4s, Luc7l3, Ly6g6c, Ly9, Lyn, Lyrm7, Lysmd1, Lysmd3, Lyst, Lzts2, Madd, Maff, Mafg, Maml1, Mamstr, Man2c1, Map2k2,
Map2k3, Map4k3, Map4k4, Mapk14, Mapk8ip2, Mapkapk3, Mark4, Mat2a, Matn2, Mchr1, Mcm7, Mdh2, Me2, Med10, Med13, Med13l, Med23, Med4, Med6, Mef2d, Mep1a, Mettl3, Mfge8, Mfsd8, Mga,
Mgat4b, Mgll, Mgst1, Mib1, Mical1, Micall2, Mitf, Mks1, Mllt10, Mllt11, Mllt6, Mlx, Mmd, Mmp19, Mmp24, Mocos, Mocs1, Mgat2, Mpnd, Mpo, Mras, Mrgprx2, Mrpl14, Mrpl15, Mrpl18,
Mrpl27, Mrpl38, Mrpl52, Mrps14, Mrps25, Mrps27, Mrps31, Mrps33, Ms4a2, Msgn1, Msh5, Msrb3, Mta2, Mtap, Mtch1, Psap, Mtdh, Mthfd2l, Mtus1, Muc13, Mxd3, Mxi1, Myb, Mybbp1a, Mybl1, Myct1,
Myl4, Myl9, Mylip, Myo1c, Myo9b, Myot, Myt1l, N4bp1, Naa11, Naa50, Naaa, Naglu, Nanp, Ncam2, Ncbp2, Ncoa4, Ncs1, Ndc80, Ndfip1, Ndufa10, Ndufa7, Ndufaf4, Ndufc2, Ndufs2, Ndufs7,
Neb, Neil1, Nek10, Nek7, Nfatc1, Nfatc3, Nfe2, Nfil3, Nfkbie, Nfkbil1, Nfxl1, Ngly1, Nhp2, Nipbl, Nkg7, Nlk, Nlrp3, Nmur1, Nnt, Nos3, Notch2, Npepps, Npl, Npr1, Npr2,
Nprl3, Nptn, Nqo2, Nr1d2, Nrbf2, Nrgn, Nrip1, Nsmaf, Nsmce2, Nt5dc1, Nt5dc3, Ntn5, Nub1, Nubpl, Nucleolin, Nudc, Nudcd3, Nudt13, Nudt15, Nudt8, Nufip2, Nup210l, Nup85, Nutf2, Nxn,
Odf2l, Odf4, Ogdh, Ogfod2, Ogfrl1, Oit3, Orai2, Osbpl3, Osbpl8, Ostm1, Otop1, Otop3, Otos, P2ry14, P4htm, Pacsin2, Pacsin3, Pafah1b3, Pah, Pak6, Pank1, Papss1, Paqr7, Parp14, Patz1,
Pawr, Pbx1, Pcbd2, Pcbp1, Pcdha7, Pcdhb16, Pcdhga1, Pcgf3, Pdcd2, Pdcl, Pdcl3, Pde10a, Pde4d, Pde6d, Pde7b, Pde8a, Pdgfa, Pdgfb, Pdgfrb, Pdlim1, Pdss1, Pdzd8, Pepf, Perp, Pes1,
Pex12, Pex16, Pex3, Pfkfb4, Pgam2, Pglyrp2, Pgs1, Phf14, Phf19, Phf2, Phf20l1, Phldb1, Phlpp1, Phyh, Pi16, Pi4k2a, Pi4k2b, Pias4, Pigt, Pigv, Pik3cd, Pik3r6, Pin1, Pink1, Pitrm1,
Pkd1l2, Pkd2l2, Pkig, Pkn1, Pknox1, Pla2g12a, Pla2g2a, Pla2g4a, Pla2g4d, Pla2r1, Plaa, Plcg1, Plcg2, Pld2, Plek, Plek2, Plekha4, Plekhg3, Plekhm1, Plk3, Plod1, Plrg1, Plscr1, Plxnb3, Plxnc1,
Pmf1, Pml, Pmm2, Pnp, Pnpla1, Pnpt1, Pold4, Polg, Rpa2, Polr3b, Pom121, Pomt1, Ppif, Ppil4, Ppp1cb, Ppp1r15a, Ppp1r15b, Ppp1r9b, Ppp2r3c, Ppp2r5c, Ppp3ca, Ppp3r1, Ppwd1, Pram1, Prcc,
Prcp, Prdm11, Prdx3, Preb, Prkaa1, Prkaca, Prkag1, Prkar1a, Prlh, Prodh, Prodh2, Prps2, Prrc1, Prrt1, Prss16, Prtn3, Psen1, Psmc2, Psmd3, Psmd5, Psmd8, Psme3, Psmg4, Ptbp1, Pten,
Ptger1, Ptger2, Ptger4, Ptgir, Ptgs1, Ptov1, Ptp4a2, Ptp4a3, Ptpn2, Ptpn7, Ptpra, Ptpre, Ptprr, Pth, Pttg1ip, Pus7, Pwp2, Pwwp2a, Pycr2, Pygm, Qtrt1, R3hdm1, Rab11a, Rab11b, Rab17,
Rab21, Rab27b, Rab2a, Rab3gap2, Rab40b, Rab42, Rab4b, Rab5a, Rab5c, Rabep1, Rabggta, Rac2, Rad17, Rad50, Rag1, Rag2, Ralb, Ralgapa2, Ranbp2, Rangap1, Rap1b, Rapgef6, Rara, Rasa2, Rasgef1b,
Rasgrf2, Rassf2, Rassf3, Rb1, Rbm14, Rbm42, Rbm43, Rbm44, Rbm4b, Rbm5, Rbm6, Rbpms, Rbpms2, Rcn1, Rcan3, Rcbtb1, Rcc2, Rdh12, Rdm1, Rec8, Reep3, Reep4, Rel, Rere, Retsat,
Rffl, Rftn1, Rgs1, Rgs13, Rgs18, Rgs2, Rhebl1, Rhob, Rhot1, Rhpn2, Rictor, Rin2, Riok3, Rmnd1, Rnase6, Rnasel, Rnf121, Rnf138, Zfp36, Rnf166, Rnf19b, Rnf217, Rnf25, Rnf44, Sag,
Rnft1, Rnpep, Rnps1, Robo3, Rorb, Rpa1, Rpe, Rpf2, Rpl14, Rpl19, Rpl21, Rpl34, Rpl37a, Rpl38, Rpl41, Rprd1b, Rprd2, Rps12, Rps18, Rps2, Rps23, Rps3a1, Rps7, Rps9, Rptor,
Rragc, Rras, Rrp15, Rsad2, Rsbn1, Rtn4rl2, Rwdd1, Ryr1, S1pr1, S1pr3, Sack1d, Sack1g, Samd14, Samd4b, Sar1b, Sav1, Scamp2, Scap, Sccpdh, Scel, Scgb3a1, Scmh1, Scml4, Scn10a, Scn4a,
Scpppq1, Scyl2, Sdad1, Sdf4, Sdhaf1, Sec14l2, Sec14l5, Sec23b, Sec24c, Secisbp2, Seh1l, Senp7, Sla, Serinc1, Serpinb12, Serpinb2, Setd1a, Setdb1, Sez6, Sf3a2, Sf3b2, Sf3b5, Sft2d3, Sgsm3, Sgta,
Sh2b3, Sh2d3c, Shank3, Shb, Shf, Sik3, Sipa1l1, Slamf6, Slamf8, Slc13a2, Slc14a1, Slc16a10, Slc16a13, Slc16a4, Slc17a8, Slc17a9, Slc1a1, Slc1a7, Slc22a23, Slc25a15, Slc25a17, Slc25a20, Slc25a24, Slc26a8, Slc26a9,
Slc2a4, Slc2a6, Slc2a8, Slc30a10, Slc30a6, Slc32a1, Slc35a1, Slc35b3, Slc35e3, Slc35e4, Slc36a1, Slc38a10, Slc39a4, Slc39a9, Slc40a1, Slc41a3, Slc4a4, Slc6a8, Slc6a9, Slc7a8, Slco2b1, Slmap, Smad5, Smap2, Smarca4,
Smarcal1, Smc5, Smtn, Smurf1, Smyd1, Snrpe, Snw1, Snx22, Snx8, Snx9, Soat1, Soat2, Socs5, Sost, Sp100, Sp110, Sp3, Sp6, Sp7, Spag9, Spatc1, Spats2, Spg21, Spint2, Spint3,
Sppl3, Spred1, Spty2d1, Srebf2, Srgap3, Srgn, Srp68, Srpk1, Ssbp3, Ssrp1, St14, St3gal6, St6galnac4, St7, St8sia4, Stab1, Stac3, Stard3, Stard4, Stat3, Stat6, Stk11, Stk17b, Stk40, Stmn1,
Stoml1, Stx11, Stx6, Styk1, Sun2, Supt16, Supt5, Supv3l1, Suz12, Swap70, Syde1, Tab1, Tacc2, Taf13, Taf5, Taf8, Tanc2, Taok2, Taok3, Tapt1, Tatdn1, Tatdn3, Tbc1d1, Tbc1d10b, Tbc1d15,
Tbc1d9b, Tbl2, Tbpl2, Tbx6, Tcf3, Tcn2, Tdg, Tdrd9, Tef, Tek, Tekt3, Tekt5, Tfdp1, Tfip11, Tfpi, Tgfb1, Tgm3, Thbd, Thpo, Thra, Timcc, Timeless, Timm10, Timm22, Tkt,
Tlcd1, Tlk1, Tlr7, Tm9sf3, Tmco6, Tmed10, Tmem107, Tmem108, Tmem115, Tmem123, Tmem131, Tmem140, Tmem14a, Tmem14c, Tmem151b, Tmem165, Tmem179b, Tmem184b, Tmem186, Tmem190, Tmem229b, Tmem278, Tmem40, Tmem64, Tmem69,
Tmem86b, Tmem88, Tmpo, Tnf, Tnfaip8l2, Tnfrsf13b, Tnfsf13b, Tnip1, Tnip3, Tnks2, Tnni3, Tnnt1, Tnpo1, Tnrc6c, Tob2, Tomm20l, Tomm40l, Top2a, Top3a, Topbp1, Tor1aip1, Tor3a, Tox2, Tpd52l2, Tra2b,
Traf4, Trap1, Trappc2, Trappc6b, Trh, Trim35, Trim40, Trim41, Trim56, Trim58, Trim8, Triobp, Trmt6, Troap, Trpc6, Trps1, Trpv3, Trrap, Tsc1, Tsc2, Tsn, Tspan5, Tsr2, Ttbk1, Ttc32,
Ttc39b, Ttc7b, Ttll11, Ttyh3, Tuba1c, Tubal3, Tubb1, Tug1, Tulp1, Twf1, Twf2, Txndc11, Txndc15, Txndc9, U2af1, Uap1, Uap1l1, Uba7, Ubap2, Ubb, Ubc, Ube2b, Ube2d1, Ube2l3, Ube2m,
Ube2o, Ublcp1, Ubxn4, Ubxn6, Uchl5, Ufsp1, Uggt1, Ugt1a1, Uhrf1, Uimc1, Ulk1, Umps, Unc13d, Unc50, Uqcrfs1, Uqcrq, Use1, Usf1, Usp15, Usp29, Usp48, Utp6, Utrn, Vamp8, Vapa,
Vash1, Vash2, Vdac2, Vil1, Vma22, Vmo1, Vopp1, Vps26a, Vps36, Blm, Vps53, Vrk3, Vstm2l, Vwf, Wbp1, Wdr1, Wdr12, Wdr48, Wdr7, Wdr75, Wdr81, Wdr86, Wdr89, Wdr91, Wnt4,
Wnt8a, Wwp2, Xaf1, Xpnpep2, Xpo1, Xpo4, Xpo6, Xpot, Rad51, Xrcc4, Xtbd1, Yeats2, Ypel3, Ypel4, Ypel5, Ywhah, Zap70, Zar1l, Zbp1, Zbtb2, Zbtb24, Zbtb3, Zbtb7b, Zc3h11a, Zc3h12a,
Zcchc17, Zcchc2, Zdhhc13, Zdhhc23, Zdhhc24, Zdhhc3, Zdhhc5, Zfand3, Zfand5, Zfp36l1, Zfp62, Zfp91, Zfx, Zfyve1, Zfyve28, Znhit3, Zpbp, Zpbp2, Zwint, Zyx
